regulation of protein stability
Arabidopsis thaliana, Gene Ontology annotations

Any process that affects the structure and integrity of a protein, altering the likelihood of its degradation or aggregation.

Identifier: GO:0031647
Parent terms: is a regulation of biological quality
Child terms with annotated genes: protein destabilization (4); protein stabilization (38)
Aspect: biological process
Evidence codes: IBA biological aspect of ancestor; IEA electronic annotation; IMP mutant phenotype; IPI physical interaction; ISS sequence or structural similarity

Genes annotated directly (5):
- AT4G26555 (FKBP-like peptidyl-prolyl cis-trans isomerase family protein): involved in, IMP PMID:24124981
- AT5G63460 (SAP domain-containing protein): acts upstream of or within, IPI with UBC19 PMID:31102784
- CASP3 (Uncharacterized protein family (UPF0497)): involved in, ISS
- UBP12 (ubiquitin-specific protease 12): involved in, IMP PMID:29339500; IBA; IEA
- UBP13 (ubiquitin-specific protease 13): involved in, IMP PMID:29339500; IBA; IEA

Genes annotated directly: involved in, IBA (23):
UBP1, UBP10, UBP11, UBP14, UBP15, UBP16, UBP17, UBP18, UBP19, UBP2, UBP20, UBP21, UBP22, UBP23, UBP24, UBP25, UBP26, UBP27, UBP3, UBP4, UBP5, UBP8, UBP9

Further genes annotated to more specific terms (42):
- AT1G09300 (Metallopeptidase M24 family protein)
- AT1G12490 (F-box associated ubiquitination effector family protein)
- AT1G61620 (phosphoinositide binding protein)
- AT1G64460 (phosphatidylinositol 4-kinase gamma-like protein)
- AT1G71020 (ARM repeat superfamily protein)
- AT1G79600 (Protein kinase superfamily protein)
- AT3G06610 (DNA-binding enhancer protein-like protein)
- AT3G12850 (COP9 signalosome complex-related / CSN complex-like protein)
- AT4G39130 (Dehydrin family protein)
- AT5G06130 (chaperone protein dnaJ-like protein)
- AT5G61670 (orange protein)
- BAG1 (BCL-2-associated athanogene 1)
- BAG2 (BCL-2-associated athanogene 2)
- BAG3 (BCL-2-associated athanogene 3)
- BAG4 (BCL-2-associated athanogene 4)
- CDC48 (cell division cycle 48)
- CLASP (CLIP-associated protein)
- COR15A (cold-regulated 15a)
- COR47 (cold-regulated 47)
- CPN60A (chaperonin-60alpha)
- CR88 (Chaperone protein htpG family protein)
- DAL1 (E3 Ubiquitin ligase family protein)
- EMB1241 (Co-chaperone GrpE family protein)
- ERD10 (Dehydrin family protein)
- ERD14 (Dehydrin family protein)
- FUS6 (COP9 signalosome complex subunit 1)
- HSP81-2 (heat shock protein 81-2)
- HSP81-3 (heat shock protein 81-3)
- Hsp81.4 (HEAT SHOCK PROTEIN 81.4)
- Hsp89.1 (HEAT SHOCK PROTEIN 89.1)
- HSP90.1 (heat shock-like protein)
- LEA (dehydrin LEA)
- LEA18 (Late embryogenesis abundant protein, group 1 protein)
- LEA4-5 (Late Embryogenesis Abundant 4-5)
- LEA7 (Late embryogenesis abundant protein (LEA) family protein)
- LTI30 (dehydrin family protein)
- PBS2 (cysteine and histidine-rich domain-containing protein RAR1)
- PSAG (photosystem I subunit G)
- psbH (photosystem II protein H)
- RAB18
- SVR3 (elongation factor family protein)
- XERO1 (dehydrin xero 1)
